Mustela kathiah: curated Gene Ontology annotations
Source: UniProt-GOA
Evidence codes: ISS sequence or structural similarity

NADH dehydrogenase (ubiquinone) activity (molecular function, GO:0008137)
- MT-ND2 (NADH-ubiquinone oxidoreductase chain 2): enables, ISS

mitochondrial electron transport, NADH to ubiquinone (biological process, GO:0006120)
- MT-ND2: involved in, ISS

mitochondrial respiratory chain complex I assembly (biological process, GO:0032981)
- MT-ND2: involved in, ISS

mitochondrial inner membrane (cellular component, GO:0005743)
- MT-ND2: located in, ISS
